Organism: Mus musculus
Source: Gene Ontology annotations
Aspect: biological process
Evidence codes: IEA electronic annotation; ISO sequence orthology; ISS sequence or structural similarity

Genes annotated directly (1):
- Alox12 (arachidonate 12-lipoxygenase): involved in, ISS; IEA; ISO

Further genes annotated to more specific terms (1):
Alox5

GO term: leukotriene A4 metabolic process
The chemical reactions and pathways involving leukotriene A4.
Identifier: GO:1901751
Synonyms: leukotriene A4 metabolism
Parent terms: is a long-chain fatty acid metabolic process; is a leukotriene metabolic process; is a epoxide metabolic process; is a fatty acid derivative metabolic process
Child terms with annotated genes: leukotriene A4 biosynthetic process (1)
